SEC13
Homo sapiens, Enrichr library BioPlex 2017

Set type: proteins that physically interact with the named protein or belong to its complex
Resource: http://bioplex.hms.harvard.edu/

Genes (24):
- NUP43 (nucleoporin 43)
- ZBTB5 (zinc finger and BTB domain containing 5)
- SEC31A (SEC31 homolog A, COPII component)
- ACY1 (aminoacylase 1)
- SEC16A (SEC16 homolog A, endoplasmic reticulum export factor)
- PRPF38A (pre-mRNA processing factor 38A)
- FLYWCH2 (FLYWCH family member 2)
- MIOS (meiosis regulator for oocyte development)
- TFG (trafficking from ER to golgi regulator)
- NUP37 (nucleoporin 37)
- SPDL1 (spindle apparatus coiled-coil protein 1)
- PPWD1 (peptidylprolyl isomerase domain and WD repeat containing 1)
- WDR59 (WD repeat domain 59)
- NUP107 (nucleoporin 107)
- NUP85 (nucleoporin 85)
- NUP133 (nucleoporin 133)
- NUP160 (nucleoporin 160)
- YJU2 (YJU2 splicing factor homolog)
- BCR (BCR activator of RhoGEF and GTPase)
- WDR24 (WD repeat domain 24)
- STX7 (syntaxin 7)
- SESN2 (sestrin 2)
- SEC16B (SEC16 homolog B, endoplasmic reticulum export factor)
- NUP98 (nucleoporin 98 and 96 precursor)
